Organism: Homo sapiens
Source: ChEA3 tissue library, retina
Content: genes co-expressed with the factor in samples of this tissue

Co-expressed genes (300):
PEDS1, HEATR9, PSG9, URB1, NFKBID, PEX26, TRIM56, TIPE3, SMG9, PDP2, PROSER3, DDX19A, SLC35D4, APBA3, CSNK2A2, HAUS8, RP3-449O17.1, EEF1AKMT3, SPACA6, TMC7, DUXAP9, CHEK2, AGO2, PRR19, CYB5A,
ITPRIPL2, PRXL2C, IL17RA, TIPE1, ALOX12, P2RX4, SMIM12, FAAP24, EIF1AD, ZNF284, VPS26C, SATB2, MTFMT, TTPAL, DUSP18, COA8, ULBP1, GLIS3, PRSS16, RPL31P60, TYRO3, ZNF70, MPST, ZNF321P, RFX2,
SKA1, MAVS, STK10, STAB2, CARD6, CENPM, USP18, TTL, PGPEP1, USP25, TRIM38, ODAD1, HLA-V, TMEM63A, SH2D3A, CNOT3, PSPN, MTAP, FAR2P4, BLOC1S3, ZNF28, SAMHD1, ZNF813, AC005281.1, PSORS1C1,
ATP8B3, SAMD4A, FBXL18, STK4, SLC16A7, GID4, CARD14, CLPS, SLC23A3, BMS1P12, NMNAT1, ATP6V0A2, PRR27, TMEM106A, UGT8, PAX9, KDELR1, OCLN, CCL28, EXPH5, KCNK6, TRMT2B, PTPRJ, SPDYE10, SERHL2,
NPLOC4, SPATS2, SP140L, CD22, RCAN1, SRGAP2C, RP11-104C4.6, RP11-1023L17.2, CYP2F1, CPD, RP11-56B16.1, ASCC2, RP11-163O19.10, TPST2, BX004987.1, TRIM73, ZFP64, FUT2, ACSF3, MTND4P2, RP11-815I22.1, HOOK2, SMPD4P1, SLC25A19, TRMU,
DGKA, ZNF584, GPR157, AL353898.1, FAM169BP, RILPL1, GINS3, ALG13, ZNF850, ZAN, RAD51D, LPP, RP11-823P9.3, DTX3L, VPS53, PSG6, OR2A1, ZNF674, HAP1, TMEM120B, RNF125, RBMS2, CCR4, AP3B1, TIMM50,
RP11-98P2.1, WT1, AP1S3, ANKRD30B, RP11-466F5.6, SPACA3, FCHSD1, SLFN13, ZNF600, CLN3, APOA2, MIER2, PSG5, GPR82, CEP89, COA7, SRGAP1, SWSAP1, FBXW10B, AGXT, MTND5P2, OR5A1, GOLGA6L2, BTBD19, CHIA,
CD300LD, HMGB1P8, RDH13, CYP4F30P, ANKLE2, LOXHD1, NUTM1, XPNPEP3, DNAJC5B, CHAF1B, SLC6A16, UBASH3A, ZNF114, A1BG, RP11-848P1.9, EYA3, CDHR4, MPL, TRPM4, CASP8, IL21R, SLC27A1, GIT2, PRICKLE3, NPAP1P2,
NBPF3, TREML2, SP100, BPI, AP1M1, LINC00431, PTRH1, NAGPA, RNF213, HNRNPA1P23, OR2A9P, IL12RB2, ASB18, GJC1, CCDC163, AC005086.2, LAT, TNFRSF13C, BST1, ENDOU, CD28, MUC2, MUC6, ELF4, IL1RAP,
RP11-382D8.5, GCLM, NBR2, ETV4, SPMIP11, MC2R, KLK2, AC008132.13, MEIOC, RILPL2, PCSK7, MTND4LP17, RPEP4, POTEA, HSD17B1, CH17-60O17.11, IGHVII-44-2D, ZPR1, SLC39A11, MTND6P20, RP3-454G6.2, CDK12, ORAI1, CYP27C1, TFPI,
BCAS4, COLEC10, MYCBPAP, IQCF1, GCH1, RP11-346I3.2, AC004824.1, AC004824.2, MPIG6B, DAW1, TSLIG3C, RP11-358N4.6, SCLY, ZNF707, RHBDL2, CDKL1, MTND2P33, BMS1P22, RP11-432M8.5, MTND1P14, FAM120C, KCNA7, IL10RB, POPDC1, CRIPTO,
STMND1, TOR1AIP2, MOGAT3, SYT12, FLT3LG, PLEKHA8P1, AOPEP, CCL22, RP11-1348G14.1, STPG4, NLRP8, UGGT1, PPP1R36, TRPC2, SNAP29, CTD-3088G3.8, POLR1G, GAB3, RPS29P13, LURAP1, BPIFA4P, PTGES3L, APOBEC3F, MTCO1P1, MTATP6P20

Transcription factor: ZSCAN22 (zinc finger and SCAN domain containing 22)
